# NK T cell lineage commitment

Organism: Gallus gallus
Source: Gene Ontology annotations
Aspect: biological process
Evidence codes: IEA electronic annotation

The process in which a pro-T cell becomes committed to becoming an NK T cell.

Genes annotated directly (1):
- TOX (thymocyte selection associated high mobility group box): involved in, IEA

Identifier: GO:0002364
Synonyms: natural killer T lymphocyte lineage commitment; natural killer T-cell lineage commitment; natural killer T-lymphocyte lineage commitment; NK T lymphocyte lineage commitment; NK T-cell lineage commitment; NK T-lymphocyte lineage commitment
Parent terms: is a alpha-beta T cell lineage commitment; part of NK T cell differentiation
